Therapeutic Target Database, clinical trial target

Drugs by highest clinical status
Phase 2: Ifabotuzumab (antagonist)
Phase 1/2: KB-004
Investigative: PMID21561767C8h (inhibitor); PMID19788238C66 (inhibitor); PMID23489211C20 (inhibitor)

Function: The signaling pathway downstream of the receptor is referred to as forward signaling while the signaling pathway downstream of the ephrin ligand is referred to as reverse signaling. Highly promiscuous for ephrin-A ligands it binds preferentially EFNA5. Upon activation by EFNA5 regulates cell-cell adhesion, cytoskeletal organization and cell migration. Plays a role in cardiac cells migration and differentiation and regulates the formation of the atrioventricular canal and septum during development probably through activation by EFNA1. Involved in the retinotectal mapping of neurons. May also control the segregation but not the guidance of motor and sensory axons during neuromuscular circuit development. Receptor tyrosine kinase which binds promiscuously membrane-bound ephrin family ligands residing on adjacent cells, leading to contact-dependent bidirectional signaling into neighboring cells.
EC number: EC 2.7.10.1
Class: Kinase
Synonyms: hEK4; Tyrosineprotein kinase receptor ETK1; Tyrosineprotein kinase TYRO4; Tyrosine-protein kinase receptor ETK1; Tyrosine-protein kinase TYRO4; TYRO4; Human embryo kinase; HEK; Ephrin typeA receptor 3; Ephlike tyrosine kinase 1; Eph-like tyrosine kinase 1; ETK1; ETK protein; EPHlike kinase 4; EPH-like kinase 4; EK4
Gene: EPHA3
Target: Ephrin type-A receptor 3 (EPHA3)
